Set: cytokine-mediated signaling pathway
Species: Homo sapiens
Database: Harmonizome dataset GO Biological Process Annotations 2025
Description: A series of molecular signals initiated by the binding of a cytokine to a receptor on the surface of a cell, and ending with regulation of a downstream cellular process, e.g. transcription. (Gene Ontology, GO_0019221)
Link: http://amigo.geneontology.org/amigo/term/GO:0019221
Set type: biological process
Association: gene-biological process associations from curated gene annotations
Measurement: association by literature curation

Genes (256):
ACKR3, ACTN4, ADIPOQ, ADIPOR1, ADIPOR2, AIM2, AKT1, APPL1, APPL2, BIRC2, BIRC3, CARD14, CBL, CCL1, CCL11, CCL13, CCL14, CCL15, CCL16, CCL18, CCL19, CCL2, CCL21, CCL22, CCL23,
CCL24, CCL25, CCL26, CCL3, CCL3L1, CCL4, CCL4L1, CCL5, CCL7, CCL8, CCM2, CCR1, CCR2, CD300LF, CD4, CEACAM1, CEBPA, CHUK, CISH, CLCF1, CNTF, CNTFR, COMMD7, CRLF1, CRLF2,
CSF1R, CSF2, CSF2RA, CSF2RB, CSF3, CSF3R, CSNK2B, CTR9, CTSG, CX3CL1, CXCL10, CXCL11, CXCL12, CXCL9, CXCR2, DUOX1, DUOX2, EDA, EDA2R, EDAR, EDN2, EGR1, EIF5AL1, EPOR, EPX,
EREG, F3, FCER1G, FER, FLT3, FOXC1, FOXO3, GH1, GHR, GPR35, GPR75, GREM2, HAX1, HCK, HCLS1, IFNB1, IFNGR1, IFNGR2, IFNK, IFNLR1, IKBKB, IL10, IL10RA, IL10RB, IL11,
IL11RA, IL12A, IL12B, IL12RB1, IL12RB2, IL13, IL13RA1, IL13RA2, IL15, IL15RA, IL16, IL17F, IL17RA, IL17RC, IL18, IL18R1, IL18RAP, IL1A, IL1B, IL1R1, IL1RAP, IL2, IL20RA, IL20RB, IL21R,
IL22RA1, IL22RA2, IL23R, IL2RA, IL2RB, IL2RG, IL3, IL31RA, IL33, IL33R, IL34, IL36A, IL36B, IL36G, IL37, IL38, IL3RA, IL4, IL4R, IL5, IL5RA, IL6, IL6R, IL6ST, IL7,
IL7R, IL9, IL9R, ILK, IRAK1, IRAK2, IRAK3, IRAK4, IRF5, IRS1, JAGN1, JAK1, JAK2, JAK3, KIT, LEP, LEPROT, LIFR, LILRA1, LILRA2, LILRA3, LILRA4, LILRA5, LILRA6, LILRB1,
LILRB2, LILRB4, LILRB5, LIMS1, LRP8, LYN, MAP3K7, MAPK3, MT3, MX1, MYD88, NFKBIA, NUMBL, OAS1, OAS2, OAS3, OASL, OSMR, P3R3URF, P4HB, PDGFB, PF4, PIK3R1, PLCB1, PLP2,
PLVAP, PRKCA, PRL, PRLR, PTK2B, PTPN11, PTPN6, PTPRJ, PYCARD, RELA, RHEX, RIPK1, RPS6KA4, RPS6KA5, RRAGA, SIRT1, SMAD4, SOCS1, SOCS2, SOCS3, SOCS4, SOCS5, SOS1, SPI1, SRC,
ST18, STAT1, STAT3, STAT4, STAT5A, STAT5B, STAT6, SYK, TANK, TFF2, TMSB4X, TNF, TNFRSF11A, TNFRSF1A, TNFRSF1B, TNFSF11, TNFSF18, TNIP2, TOLLIP, TP53, TRADD, TRAF1, TRAF3, TRAF3IP2, TRAF6,
TSLP, TXNDC17, TYK2, UGCG, XCL1, XCL2
